Organism: Sus scrofa
Source: miEAA, miRBase Chromosomes precursor

microRNAs (27):
- ssc-mir-10384-1
- ssc-mir-1271
- ssc-mir-129a
- ssc-mir-130a
- ssc-mir-1343
- ssc-mir-143
- ssc-mir-145
- ssc-mir-181c
- ssc-mir-181d
- ssc-mir-192
- ssc-mir-194a
- ssc-mir-199a-2
- ssc-mir-210
- ssc-mir-23a
- ssc-mir-24-1
- ssc-mir-27a
- ssc-mir-340-1
- ssc-mir-340-2
- ssc-mir-378-1
- ssc-mir-670
- ssc-mir-7138
- ssc-mir-7142
- ssc-mir-874
- ssc-mir-9-2
- ssc-mir-9801
- ssc-mir-9806-1
- ssc-mir-9820

microRNA set: Chromosome 2
